Organism: Mus musculus
Source: miEAA, miRPathDB GO Cellular component mature

microRNAs (1):
mmu-miR-874-3p

microRNA set: tRNA-intron endonuclease complex
